Organism: Mus musculus
Source: miEAA, GO Annotations indirect mature

microRNAs (9):
mmu-miR-10a-5p, mmu-miR-10b-5p, mmu-miR-1192, mmu-miR-290a-5p, mmu-miR-292a-5p, mmu-miR-3082-5p, mmu-miR-339-5p, mmu-miR-495-3p, mmu-miR-706

microRNA set: negative regulation of inositol phosphate biosynthetic process (GO:0010920)
